Phenotype: abnormal sporulation resulting in formation of ascus with fewer than four spores
Species: Schizosaccharomyces pombe
Database: PomBase single-locus phenotype annotations
Description: A sporulation phenotype in which asci that contain one, two, or three spores form following conjugation and subsequent sporulation.
Identifier: FYPO:0003066
Synonyms: abnormal ascospore formation resulting in formation of asci with fewer than four spores; abnormal sporulation resulting in formation of asci with fewer than four spores
Parent terms: is a abnormal sporulation resulting in formation of ascus with more or fewer than four spores
Child terms with annotated genes: abnormal sporulation resulting in formation of two-spore ascus (13); abnormal sporulation resulting in formation of ascus with single large spore (7)

Genes whose perturbation gives this phenotype (83):
- abo1 (ATPase histone chaperone Abo1): abo1delta (deletion, microscopy) PMID:26582768
- acp1 (F-actin-capping protein alpha subunit): acp1delta (deletion, microscopy) PMID:15743909
- acp2 (F-actin-capping protein beta subunit acp2): acp2delta (deletion, microscopy) PMID:15743909
- apc14 (anaphase-promoting complex subunit Apc14): apc14delta (deletion, microscopy) PMID:12786945
- ask1 (DASH complex subunit Ask1): ask1delta (deletion, microscopy) PMID:16303567
- atg101 (protein Atg101): atg101delta (deletion, microscopy) PMID:16303567
- atg1802 (phosphatidylinositol-3,5-bisphosphate binding protein Atg1802): atg1802delta (deletion, microscopy) PMID:16303567
- atg2 (autophagy-associated protein Atg2): atg2delta (deletion, microscopy) PMID:16303567
- bqt1 (bouquet formation protein Bqt1): bqt1delta (deletion, microscopy) PMID:17632059; bqt1delta (deletion, microscopy) PMID:16303567
- bqt2 (bouquet formation protein Bqt2): bqt2delta (deletion, microscopy) PMID:16303567
- cda1 (chitin deacetylase Cda1): cda1delta (deletion, microscopy) PMID:15862318
- cdt2 (WD repeat protein Cdt2): cdt2delta (deletion, microscopy) PMID:24652833
- chs1 (chitin synthase I): chs1delta (deletion, microscopy) PMID:15277753; chs1delta (deletion, microscopy) PMID:15862318
- clp1 (Cdc14 family protein phosphatase Clp1): clp1delta (deletion, microscopy) PMID:17032733
- clr4 (histone lysine H3-K9 methyltransferase (Suv39) Clr4): clr4delta (deletion, microscopy) PMID:15197176
- crs1 (cyclin Crs1): crs1delta (deletion, microscopy) PMID:16303567
- csn1 (COP9/signalosome complex subunit Csn1): csn1delta (deletion, microscopy) PMID:24652833
- ddb1 (protein Ddb1): ddb1delta (deletion, microscopy) PMID:24652833
- dhc1 (dynein heavy chain, minus-end directed microtubule motor Dhc1): dhc1delta (deletion, microscopy) PMID:15509865; dhc1delta (deletion, microscopy) PMID:23755176; dhc1delta (deletion, microscopy) PMID:16624923; 3 more
- dic1 (meiotic dynein intermediate chain Dic1): dic1delta (deletion, microscopy) PMID:15509865
- dma1 (mitotic spindle checkpoint ubiquitin ligase Dma1): dma1delta (deletion, microscopy) PMID:20980623; dma1delta (deletion, microscopy) PMID:20826461; dma1deltaRF (partial_amino_acid_deletion, Not assayed or wild type, microscopy) PMID:20826461; 3 more
- ely5 (nuclear pore protein Ely5): ely5delta (deletion, microscopy) PMID:24637836
- erf2 (palmitoyltransferase Erf2): erf2delta (deletion, microscopy) PMID:16303567
- fim1 (fimbrin): fim1delta (deletion, microscopy) PMID:15743909
- gtb1 (gamma-tubulin): gtb1-85 (amino_acid_mutation, Not assayed or wild type, microscopy) PMID:15280226; gtb1-93 (amino_acid_mutation, Not assayed or wild type, microscopy) PMID:15280226
- hop1 (synaptonemal complex-associated protein hop1): hop1delta (deletion, microscopy) PMID:20123974
- iss10 (protein Iss10): pir1-SD (amino_acid_mutation, Not assayed or wild type, transcript expression level) PMID:33574613
- jnm1 (dynactin complex subunit dynamitin): jnm1delta (deletion, microscopy) PMID:16303567
- kms1 (protein Kms1): kms1delta (deletion, microscopy) PMID:11907273; kms1-1 (partial_nucleotide_deletion, Not assayed or wild type, microscopy) PMID:9150257
- mcp6 (horsetail movement protein Hrs1/Mcp6): mcp6delta (deletion, microscopy) PMID:15654021
- mcp7 (protein Mcp7): mcp7delta (deletion, microscopy) PMID:15210864; mcp7delta (deletion, microscopy) PMID:16303567
- meu13 (TBPIP family protein): meu13delta (deletion, microscopy) PMID:15210864
- mfr1 (ubiquitin ligase Mfr1): mfr1delta (deletion, microscopy) PMID:11493649; mfr1delta (deletion, microscopy) PMID:11405625
- mmc1 (protein Mmc1): mmc1delta (deletion, microscopy) PMID:16303567
- moa1 (meikin): moa1delta (deletion, microscopy) PMID:16303567
- moc3 (DNA-binding transcription factor Moc3): moc3delta (deletion, microscopy) PMID:16273369
- mug117 (protein mug117): mug117delta (deletion, microscopy) PMID:16303567
- mug184 (protein mug184): mug184delta (deletion, microscopy) PMID:16303567
- mug27 (protein kinase Mug27/Slk1): mug27delta (deletion, microscopy) PMID:18562696; mug27delta (deletion, microscopy) PMID:16303567; mug27-K191R (amino_acid_mutation, Not assayed or wild type, microscopy) PMID:18562696
- mug5 (protein mug5): mug5delta (deletion, microscopy) PMID:16303567
- mug57 (protein mug57): mug57delta (deletion, microscopy) PMID:16303567
- mug97 (protein mug97): mug97delta (deletion, microscopy) PMID:16303567
- npg1 (GTPase regulator): npg1deltaCHD (partial_amino_acid_deletion, Not assayed or wild type, microscopy) PMID:25146394; npg1(1-857) (partial_amino_acid_deletion, Not assayed or wild type, microscopy) PMID:25146394; npg1(1-412) (partial_amino_acid_deletion, Not assayed or wild type, microscopy) PMID:25146394; 2 more
- npp106 (nucleoporin Npp106): npp106delta (deletion, microscopy) PMID:24637836
- num1 (dynein-anchoring factor Num1): num1delta (deletion, microscopy) PMID:16624923; num1delta (deletion, microscopy) PMID:16303567
- nup120 (nucleoporin, WD repeat Nup120): nup120delta (deletion, microscopy) PMID:24637836
- nup124 (nucleoporin Nup124): nup124delta (deletion, microscopy) PMID:24637836
- nup132 (nucleoporin, WD repeat Nup132): nup132delta (deletion, microscopy) PMID:24637836
- nup37 (nucleoporin): nup37delta (deletion, microscopy) PMID:24637836
- nup61 (nucleoporin Nup61): nup61delta (deletion, microscopy) PMID:24637836
- omt2 (4-alpha-hydroxytetrahydrobiopterin dehydratase): omt2delta (deletion, microscopy) PMID:12786945
- pcp1 (gamma tubulin complex linker, pericentrin/kendrin Pcp1): pcp1delta (deletion, cell growth assay) PMID:11864908
- pds5 (sister chromatid cohesion factor Pds5): pds5delta (deletion, cell growth assay) PMID:11861765
- pkl1 (kinesin-14 family minus-end directed microtubule motor Pkl1): pkl1delta (deletion, microscopy) PMID:11694582
- pom152 (nucleoporin, transmembrane ring glycoprotein subunit Pom152): pom152delta (deletion, microscopy) PMID:24637836
- ppk16 (serine/threonine protein kinase Ppk16): ppk16delta (deletion, microscopy) PMID:28410370
- pvg2 (Golgi 4,6-pyruvylated galactose (PvGal) residue biosynthesis protein Pvg2): pvg2delta (deletion, microscopy) PMID:28410370
- rap1 (telomere-binding protein Rap1): rap1delta (deletion, microscopy) PMID:11676925; rap1delta (deletion, microscopy) PMID:17632059; rap1delta (deletion, gel electrophoresis) PMID:41201383; 1 more
- rec12 (DNA topoisomerase type II (DSB-forming) Rec12/Spo11): rec12delta (deletion, microscopy) PMID:16303567
- rec24 (meiotic recombination protein Rec24): rec24delta (deletion, microscopy) PMID:16303567
- rec25 (meiotic recombination protein Rec25): rec25delta (deletion, microscopy) PMID:16303567
- rec27 (meiotic recombination protein Rec27): rec27delta (deletion, microscopy) PMID:16303567
- rec8 (meiotic cohesin complex kleisin subunit Rec8): rec8-RDRD (amino_acid_mutation, Not assayed or wild type, microscopy) PMID:14532136
- rep1 (MBF transcription factor activator Rep1): rep1delta (deletion, microscopy) PMID:8168486
- res2 (MBF transcription factor complex subunit Res2): res2delta (deletion, microscopy) PMID:7926774
- rik1 (CLRC ubiquitin ligase complex WD repeat protein Rik1): rik1delta (deletion, microscopy) PMID:15197176
- rpt6 (proteasome regulatory subunit Rpt6): rpt6delta (deletion, microscopy) PMID:28410370
- sde2 (splicing regulator Sde2): sde2delta (deletion, microscopy) PMID:21333630
- set7 (histone lysine methyltransferase Set7): set7delta (deletion, microscopy) PMID:30773398
- sfr1 (DNA recombination mediator Sfr1): sfr1delta (deletion, microscopy) PMID:16303567
- sid4 (SIN component scaffold protein Sid4): sid4+ (wild_type, Ectopic, microscopy) PMID:18562696
- slp1 (ubiquitin ligase Slp1): slp1-362 (partial_amino_acid_deletion, Not assayed or wild type, microscopy) PMID:15791259
- spn2 (septin spn2): spn2-4Q (unknown, Not assayed or wild type, microscopy) PMID:20123972; spn2delta (deletion, microscopy) PMID:20123972
- spn6 (septin Spn6): spn6delta (deletion, microscopy) PMID:20123972
- spn7 (meiotic septin Spn7): spn7delta (deletion, microscopy) PMID:20123972
- spo5 (meiotic RNA-binding protein 1): spo5delta (deletion, microscopy) PMID:16896214
- SPOM_SPAC24H6.08 (uncharacterized protein): SPAC24H6.08delta (deletion, microscopy) PMID:28410370
- ssm4 (dynactin microtubule-binding subunit, p150-Glued Ssm4): ssm4delta (deletion, microscopy) PMID:15509865; ssm4delta (deletion, microscopy) PMID:23755176; ssm4delta (deletion, microscopy) PMID:16624923
- swi6 (heterochromatin (HP1) family chromodomain protein Swi6): swi6delta (deletion, microscopy) PMID:15197176
- taz1 (telomere length regulator): taz1-uv3 (amino_acid_mutation, Not assayed or wild type, microscopy) PMID:9572142; taz1delta (deletion, microscopy) PMID:9034194; taz1delta (deletion, microscopy) PMID:11676925; 2 more
- tif308 (translation initiation factor eIF3h (p40)): tif308delta (deletion, microscopy) PMID:19061185
- ubx3 (UBX domain-containing protein Ubx3): ubx3delta (deletion, microscopy) PMID:16303567
- ypt7 (GTPase Ypt7): ypt7delta (deletion, microscopy) PMID:16357443

Further genes annotated to more specific terms (12):
- cdc2 (cyclin-dependent protein kinase Cdk1/Cdc2)
- dlc1 (dynein light chain Dlc1)
- fkh2 (DNA-binding forkhead transcription factor Fkh2)
- int6 (translation initiation factor)
- klp5 (kinesin-8 family plus-end directed microtubule motor Klp5)
- mes1 (protein Mes1)
- nda3 (beta-1 tubulin)
- nse1 (Smc5-6 complex ubiquitin-protein ligase E3 subunit Nse1)
- rec7 (meiotic recombination protein Rec7)
- sal3 (karyopherin/importin beta family nuclear import signal receptor Sal3)
- suc1 (cyclin-dependent protein kinase regulatory subunit Suc1)
- tht1 (nuclear membrane protein Tht1)
